Organism: Homo sapiens
Source: Harmonizome dataset CTD Gene-Disease Associations
Set type: disease
Association: gene-disease associations by manual literature curation
Measurement: association by literature curation

Genes (30):
- KMT2A (lysine methyltransferase 2A)
- DNMT3A (DNA methyltransferase 3 alpha)
- TLR3 (toll like receptor 3)
- DFFA (DNA fragmentation factor subunit alpha)
- MCL1 (MCL1 apoptosis regulator, BCL2 family member)
- TH (tyrosine hydroxylase)
- FGF7 (fibroblast growth factor 7)
- HIF1A (hypoxia inducible factor 1 subunit alpha)
- CEBPD (CCAAT enhancer binding protein delta)
- FGF1 (fibroblast growth factor 1)
- RAD51 (RAD51 recombinase)
- TNFRSF11B (TNF receptor superfamily member 11b)
- TERT (telomerase reverse transcriptase)
- ITGAM (integrin subunit alpha M)
- CCND3 (cyclin D3)
- VDR (vitamin D receptor)
- NCF1 (neutrophil cytosolic factor 1)
- F3 (coagulation factor III, tissue factor)
- CD14 (CD14 molecule)
- RPS6KB1 (ribosomal protein S6 kinase B1)
- AIFM1 (apoptosis inducing factor mitochondria associated 1)
- TNFRSF10B (TNF receptor superfamily member 10b)
- PLAU (plasminogen activator, urokinase)
- TLR1 (toll like receptor 1)
- CEBPA (CCAAT enhancer binding protein alpha)
- CASP8 (caspase 8)
- MMP1 (matrix metallopeptidase 1)
- PPARG (peroxisome proliferator activated receptor gamma)
- PTEN (phosphatase and tensin homolog)
- BAD (BCL2 associated agonist of cell death)

Gene set: Leukemia, Monocytic, Acute
Link: http://ctdbase.org/detail.go?type=disease&acc=MESH:D007948
